Curated Gene Ontology annotations of one organism
Evidence codes: ISS sequence or structural similarity

positive stranded viral RNA replication (biological process, GO:0039690)
- Q86887 (Genome polyprotein): involved in, ISS

symbiont-mediated activation of host autophagy (biological process, GO:0039520)
- Q86887: involved in, ISS

symbiont-mediated suppression of host mRNA export from nucleus (biological process, GO:0039522)
- Q86887: involved in, ISS

symbiont-mediated suppression of host translation initiation (biological process, GO:0039606)
- Q86887: involved in, ISS

host cell cytoplasm (cellular component, GO:0030430)
- Q86887: located in, ISS

host cell nucleus (cellular component, GO:0042025)
- Q86887: located in, ISS

ribonucleoside triphosphate phosphatase activity (molecular function, GO:0017111)
- Q86887: enables, ISS

Organism: Coxsackievirus B4 (strain E2)
